Compound: BENZTROPINE
Species: Homo sapiens
Database: DGIdb

Targets (4):
- SLC6A19 (solute carrier family 6 member 19): inhibitor; GuideToPharmacology
- COMT (catechol-O-methyltransferase): PharmGKB
- CHRM1 (cholinergic receptor muscarinic 1): TEND, TTD, TdgClinicalTrial
- SLC6A3 (solute carrier family 6 member 3): TEND, TdgClinicalTrial
